GO term: male mating behavior
Organism: Drosophila melanogaster
Source: Gene Ontology annotations
Aspect: biological process
Evidence codes: IMP mutant phenotype
The specific behavior of a male organism that is associated with reproduction.
Identifier: GO:0060179
Parent terms: is a mating behavior
Child terms with annotated genes: male courtship behavior (85)

Genes annotated directly (13):
- fru (fruitless): involved in, IMP PMID:24440391
- lig (lingerer): involved in, IMP PMID:14668197
- clt (cricklet): involved in, IMP PMID:20937114
- natalisin (natalisin): involved in, IMP PMID:23980168
- Pde1c (Phosphodiesterase 1c): involved in, IMP PMID:20551439
- Jhe (Juvenile hormone esterase): involved in, IMP PMID:20937114
- Gr33a (Gustatory receptor 33a): involved in, IMP PMID:25586066
- Desat1 (Desaturase 1): involved in, IMP PMID:15705556
- 5-HT7 (5-hydroxytryptamine (serotonin) receptor 7): involved in, IMP PMID:21674056
- SIFaR (SIFamide receptor): involved in, IMP (part of male mating behavior) PMID:41035691
- prt (portabella): involved in, IMP PMID:22017990
- SIFa (SIFamide): involved in, IMP PMID:41035691
- y (yellow): involved in, IMP PMID:16272418

Further genes annotated to more specific terms (81):
Gr93d mil Gr28a CaMKII to qtc Gr93a Gr93c jhamt ppk23 Ir84a ppk29 per Nlg2 para dsf btv lncRNA:sphinx slo Gr47b tipE mGluR Gr23a 5-HT1A nonA
lncRNA:flam cac Gr43a gb Oamb hec twz CASK Gr47a Gr2a tilB Gr59e Poxn Gr98a FoxP Gr66a tko w Gr39b retn Orcokinin Gr93b NPF Nrg ple
Adar ppk25 TfAP-2 pros Gr57a Gr39a Gr32a egh Ktl Gr10b Gr8a dlg1 Syn Gr59f amn mle lov Tbh Gr9a dsx Gr28b pain ato orb2 Fmr1
CheB42a fipi Gr77a fne ss Gr68a
